Hereditary sideroblastic anemia
Homo sapiens, Enrichr library DisGeNET

Set type: genes associated with a disease
Resource: https://www.disgenet.org

Genes (13):
ABCB7 FBN2 TRNT1 SUCLA2 SLC25A38 GYPA PUS1 HFE HSPA4 QRSL1 FTMT ALAS2 FXN
